Organism: Mus musculus
Source: miEAA, miRBase Seed family mature

microRNAs (1):
mmu-miR-7054-3p

microRNA set: CCAACUU
